Organism: Mus musculus
Source: miEAA, TransmiR Transcription factors precursor

microRNAs (18):
- mmu-mir-6905
- mmu-mir-6987
- mmu-mir-7065
- mmu-mir-339
- mmu-mir-5619
- mmu-mir-6541
- mmu-mir-8098
- mmu-mir-592
- mmu-mir-7054
- mmu-mir-6967-2
- mmu-mir-3084-1
- mmu-mir-6236
- mmu-mir-7026
- mmu-mir-12180
- mmu-mir-6898
- mmu-mir-12184
- mmu-mir-6979
- mmu-mir-101c

microRNA set: Ncoa2
